Organism: Homo sapiens
Source: miEAA, GO Annotations indirect mature

microRNAs (247):
hsa-let-7b-3p, hsa-miR-5011-5p, hsa-miR-1185-1-3p, hsa-miR-126-5p, hsa-miR-6511a-3p, hsa-miR-574-5p, hsa-miR-4270, hsa-miR-6820-3p, hsa-miR-3134, hsa-miR-34c-5p, hsa-miR-1260a, hsa-miR-1251-3p, hsa-miR-3164, hsa-miR-4797-3p, hsa-miR-2467-3p, hsa-miR-7845-5p, hsa-miR-6792-5p, hsa-miR-3926, hsa-miR-4470, hsa-miR-5586-3p, hsa-miR-548ah-3p, hsa-miR-4768-5p, hsa-miR-3678-3p, hsa-miR-4758-5p, hsa-miR-1238-3p,
hsa-miR-6802-3p, hsa-miR-3612, hsa-miR-511-3p, hsa-miR-4789-5p, hsa-miR-1470, hsa-miR-6792-3p, hsa-miR-6086, hsa-miR-5004-5p, hsa-miR-548am-3p, hsa-miR-4703-3p, hsa-miR-6511b-3p, hsa-miR-4710, hsa-miR-4691-3p, hsa-miR-205-3p, hsa-miR-520d-5p, hsa-miR-548bb-3p, hsa-miR-6758-3p, hsa-miR-7154-3p, hsa-miR-4284, hsa-miR-3120-5p, hsa-miR-7515, hsa-miR-181b-3p, hsa-miR-4649-3p, hsa-miR-1827, hsa-miR-4768-3p,
hsa-miR-5582-3p, hsa-miR-302f, hsa-miR-4795-3p, hsa-miR-4778-5p, hsa-miR-4423-3p, hsa-miR-26b-5p, hsa-miR-374b-5p, hsa-miR-548aa, hsa-miR-134-5p, hsa-miR-3202, hsa-miR-7159-3p, hsa-miR-5197-5p, hsa-miR-548ae-3p, hsa-miR-4778-3p, hsa-miR-567, hsa-miR-676-3p, hsa-let-7a-2-3p, hsa-miR-432-3p, hsa-miR-100-3p, hsa-miR-34b-5p, hsa-miR-26a-1-3p, hsa-miR-98-3p, hsa-miR-5683, hsa-miR-6849-3p, hsa-miR-4698,
hsa-miR-3163, hsa-miR-4471, hsa-miR-4518, hsa-miR-6808-5p, hsa-miR-6715b-5p, hsa-miR-6817-3p, hsa-miR-3177-5p, hsa-miR-4659b-3p, hsa-miR-650, hsa-miR-335-3p, hsa-miR-3672, hsa-miR-4482-3p, hsa-miR-203a-3p, hsa-miR-4269, hsa-miR-7150, hsa-miR-6790-5p, hsa-miR-6511a-5p, hsa-miR-4528, hsa-miR-1185-2-3p, hsa-miR-6750-5p, hsa-miR-30d-3p, hsa-miR-3646, hsa-miR-6873-3p, hsa-miR-374a-5p, hsa-miR-4329,
hsa-miR-98-5p, hsa-miR-6875-5p, hsa-miR-5003-3p, hsa-miR-500a-5p, hsa-miR-3679-3p, hsa-miR-129-5p, hsa-miR-1247-3p, hsa-miR-1224-3p, hsa-miR-7855-5p, hsa-miR-96-5p, hsa-miR-4452, hsa-miR-6893-5p, hsa-miR-8081, hsa-let-7a-3p, hsa-miR-545-5p, hsa-miR-6818-5p, hsa-miR-3065-5p, hsa-miR-298, hsa-miR-1273h-3p, hsa-miR-411-5p, hsa-miR-766-5p, hsa-miR-4441, hsa-miR-1260b, hsa-let-7f-2-3p, hsa-miR-30e-3p,
hsa-miR-6888-3p, hsa-miR-4257, hsa-miR-4446-5p, hsa-miR-6867-5p, hsa-miR-548aq-3p, hsa-miR-8063, hsa-miR-6760-3p, hsa-miR-3659, hsa-miR-940, hsa-miR-4667-3p, hsa-let-7g-3p, hsa-miR-548t-3p, hsa-miR-6809-3p, hsa-miR-2682-5p, hsa-miR-892a, hsa-miR-552-5p, hsa-miR-26a-2-3p, hsa-miR-8068, hsa-miR-125b-5p, hsa-miR-424-3p, hsa-miR-873-3p, hsa-miR-297, hsa-miR-548z, hsa-miR-190a-3p, hsa-miR-627-3p,
hsa-miR-1266-5p, hsa-miR-3924, hsa-miR-6864-3p, hsa-miR-4438, hsa-miR-552-3p, hsa-miR-335-5p, hsa-miR-136-3p, hsa-miR-449c-5p, hsa-miR-6124, hsa-miR-653-3p, hsa-miR-8059, hsa-miR-5580-3p, hsa-miR-5692a, hsa-miR-6749-3p, hsa-miR-1236-3p, hsa-miR-4307, hsa-miR-302c-5p, hsa-miR-885-3p, hsa-miR-3148, hsa-miR-6777-3p, hsa-miR-30a-3p, hsa-miR-6784-3p, hsa-miR-6822-5p, hsa-miR-136-5p, hsa-miR-24-3p,
hsa-miR-4524b-3p, hsa-miR-765, hsa-miR-4722-5p, hsa-miR-219b-3p, hsa-miR-4790-3p, hsa-miR-6515-5p, hsa-miR-1249-5p, hsa-miR-3622a-5p, hsa-miR-182-5p, hsa-miR-5584-5p, hsa-miR-524-5p, hsa-miR-6731-3p, hsa-miR-4658, hsa-miR-7151-3p, hsa-miR-548ap-3p, hsa-miR-103a-3p, hsa-miR-497-3p, hsa-miR-548ac, hsa-miR-211-3p, hsa-miR-4420, hsa-miR-548s, hsa-miR-943, hsa-miR-6875-3p, hsa-miR-1238-5p, hsa-miR-6515-3p,
hsa-miR-3126-5p, hsa-miR-382-3p, hsa-miR-3121-3p, hsa-miR-548aj-3p, hsa-miR-183-3p, hsa-miR-548h-3p, hsa-miR-377-5p, hsa-miR-181b-2-3p, hsa-miR-1250-3p, hsa-let-7f-1-3p, hsa-miR-4264, hsa-miR-6797-5p, hsa-miR-3529-3p, hsa-miR-6894-5p, hsa-miR-1271-5p, hsa-miR-4659a-3p, hsa-miR-141-5p, hsa-miR-7110-3p, hsa-miR-548d-3p, hsa-miR-222-5p, hsa-miR-4469, hsa-miR-6807-5p, hsa-miR-31-3p, hsa-miR-4691-5p, hsa-miR-4743-3p,
hsa-miR-548j-3p, hsa-miR-6754-5p, hsa-miR-3140-5p, hsa-miR-153-5p, hsa-miR-4503, hsa-miR-1910-3p, hsa-miR-548x-3p, hsa-miR-4639-3p, hsa-miR-6833-3p, hsa-miR-4533, hsa-miR-188-3p, hsa-miR-374a-3p, hsa-miR-107, hsa-miR-2355-3p, hsa-miR-3118, hsa-miR-3190-3p, hsa-miR-4443, hsa-miR-670-3p, hsa-miR-3156-3p, hsa-miR-6862-3p, hsa-miR-1208, hsa-miR-654-3p

microRNA set: GABA-A receptor complex (GO:1902711)
